Organism: Mus musculus
Source: CellMarker 2.0
Tissue: Undefined
Condition: normal

Marker genes (1):
- Ccr7 (C-C motif chemokine receptor 7): experiment (PMID 33900375)

Cell type: Exhausted CD8+ T cell, Undefined
Papers: STARTRAC analyses of scRNAseq data from tumor models reveal T cell dynamics and therapeutic targets. The Journal of experimental medicine 2021 (PMID 33900375)
